SRMS (src-related kinase lacking C-terminal regulatory tyrosine and N-terminal myristylation sites)
Homo sapiens, KEA3, PhosD.All library

Content: substrates predicted by PhosD

Predicted substrates (7):
ERBB3 KIT MET ERBB2 STAP2 PTK6 EGFR
